GO term: postsynaptic density assembly
Species: Drosophila melanogaster
Database: Gene Ontology annotations
Description: The aggregation, arrangement and bonding together of a set of components to form a postsynaptic density, a region that lies adjacent to the cytoplasmic face of the postsynaptic membrane at excitatory synapse.
Identifier: GO:0097107
Synonyms: post synaptic density assembly; post-synaptic density assembly; PSD assembly
Parent terms: is a postsynaptic density organization; is a postsynaptic specialization assembly; part of excitatory synapse assembly
Child terms with annotated genes: gephyrin clustering involved in postsynaptic density assembly (1)
Aspect: biological process
Evidence codes: ISS sequence or structural similarity

Genes annotated directly (1):
- Prosap (prosap): involved in, ISS

Further genes annotated to more specific terms (1):
Nrx-1
